# LINC01056

Organism: Homo sapiens
Source: Enrichr library lncHUB lncRNA Co-Expression
Set type: genes whose expression correlates most with the named gene across public RNA-seq samples
Resource: https://amp.pharm.mssm.edu/lnchub/

Genes (100):
PPP2R3B ARL5C LTB CD8A SMPD3 RAC2 TRAT1 SH2D1A PTPN7 OR10R2 CD1D CD1E UBASH3A CD247 TBC1D10C CD3D PTCRA CD3E C12orf42 MTRFR CD1A RAG1 VAV1 LAT DGKA
CD1C CARMIL2 BHLHE23 SASH3 EPHB6 CCR9 TESPA1 SH3TC1 ADAMTS17 PVRIG CD6 HMGB2 TCF7 CD1B RNASEH2B CEP128 CCL25 APBB1IP E2F2 SIT1 GMFG ZAP70 RHOH PRMT7 SLAMF1
FLT3LG CYP2U1 CD8B2 GPSM3 CXorf65 STAG3 SEPTIN1 TBATA CD8B TMEM131L PITHD1 TFDP2 PTPRCAP CBFA2T3 LEF1 H1-10 ARPP21 NFATC3 PITPNM2 PSMB11 FBXL12 ACAP1 RAG2 CTSV C17orf67
CD2 ITK MTA3 DNTT NEIL3 TMIGD2 CD7 NEURL2 CD3G THEMIS BCL11B GRAP2 ADA ACSF3 NAT14 LCK STMN1 ELOVL4 PTPN2 OR10T2 MZB1 CDKN2D DEF6 TRAF3IP3 ATP6AP1L
